# primary ciliary dyskinesia 3

Organism: Xenopus tropicalis
Source: Alliance of Genome Resources disease annotations
Evidence codes: IEA electronic annotation

A primary ciliary dyskinesia that is characterized by autosomal recessive inheritance with outer dynein arm defect, ciliary akinesia and variable occurence of situs inversus and has material basis in homozygous or compound heterozygous mutation in the DNAH5 gene on chromosome 5p15.

Associated genes (1):
- dnah5 (dynein axonemal heavy chain 5): implicated via orthology, IEA based on DNAH5 (Hsa), Dnah5 (Mmu)

Identifier: DOID:0110599
Synonyms: CILD3; DNAH5-RELATED CONDITION; primary ciliary dyskinesia 3, with or without situs inversus
Parent terms: is a primary ciliary dyskinesia
